GLI3 (GLI family zinc finger 3)
Homo sapiens, ChEA3 tissue library, fibroblast

Content: genes co-expressed with the factor in samples of this tissue

Co-expressed genes (300):
MXRA5, FBXL7, PEAK1, ZFP36L1, NFIX, AEBP1, SERPING1, SH3PXD2B, GAS1, ANGPTL2, IL1R1, SLIT3, AUTS2, PDGFRB, DNM1, WIPF1, C1R, VSTM4, CRTC3, OLFML2B, BOC, RUNX1, KIAA1217, CACNA1C, EVC,
NTN1, IQSEC1, MYO1D, CTDSP2, ANTXR1, SRCAP, ISLR, CREBBP, PCDHGB7, CSF1, FYN, CYP7B1, DAAM2, SPON1, PLXNC1, FOSL2, ZCCHC14, BCL6, RPS6KA3, ZCCHC24, ADRA2A, MAN1A1, HUNK, THBS2, TMEM119,
ARHGAP21, NHSL2, PRRX1, FAM20A, ACE, ATF7, TWIST2, VGLL3, FMOD, SFRP2, RAB3IL1, SELENON, SKI, SH3D19, SIK3, ZFP36, PLBD2, ADGRA2, TGFBR3, GAS7, PPL, IL40, TNRC18, CTB-1048E9.7, SNX29,
VDR, RPS3AP40, PRDM2, NCOR2, PDZRN3, SERPINF1, SSC5D, EGFL6, WNK1, FBLN2, NCOA6, ZNF358, RIN3, RPRD2, WASF2, C1S, CLIP3, OSR2, AKNA, PLPP3, SOS1, SASH1, FKBP9, IGF1R, H6PD,
MTSS2, RCAN2, FBLN7, ABL1, TIMP2, MEIS2, MARF1, FNDC1, GOLGA6L22, LRP1, MAK, LRRN4CL, MMP2, PDGFRA, APCDD1, PODNL1, DOCK1, NATD1, NFIC, BAHCC1, PRELP, ARHGAP35, AXIN2, RP11-713H12.1, ADGRD1,
RNF144A, IGSF10, RILPL2, C1RL, PATL1, HTRA1, PODN, RERE, BCL9L, KANK2, FCRL1, SOCS3, DIP2A, AIM2, GLIS3, APOL6, USHBP1, RECK, ADAMTS2, MED13L, CEBPB, NR2C2, ECM2, SLC27A1, NID1,
EP300, RAPGEF1, SLC35E2B, PDPN, EMILIN2, CTSO, SDK1, SNED1, SNX33, AC010886.2, ADM, FLCN, CEBPD, OLFML1, GATAD2B, DNHD1, TNS2, GLIS2, TCF4, ANO6, GPNMB, AC009961.2, ACVRL1, C3, CNOT12,
CXCL12, TNXB, TNFSF12, TWIST1, ANOS2P, EHBP1, KCTD10, SNX9, SLC2A10, LRRC32, SMARCA2, SORBS3, COL6A1, CYBRD1, DAB2IP, KCNK2, SRC, PCBP2, PCDHGC3, SETD1B, ADGRG4, BRD4, ATP2A2, EGR3, CDC14B,
LMCD1, MCCC2, CCN4, RNF213, SIRPA, TRIM8, SAMD4B, KDM6B, TEX13C, JDP2, REPS2, WBP1L, DAB2, RXRA, TSHZ2, COL6A2, ARNT, PNMA8B, CDON, SLC44A1, TAB2, ITIH5, SVEP1, ADAM33, CIC,
TNC, PML, KDM2A, FOSB, TFE3, CIZ1, MYADM, COLEC12, MAML2, TNS1, SOD3, ADAMTS5, ZMIZ1, ATN1, YBX3, ARHGEF11, PNPLA1, BMP2K, PLXND1, EPC1, KIF26B, CPXM1, LAMA4, LYNX1, NPIPA2,
ARHGAP32, MECP2, TNFRSF1A, COL8A2, PNRC1, NFAT5, ATP1A2, RBMS1, SHISAL2A, CEP250, CPXM2, SLC4A5, CD109, ZNF592, NEK9, ADCY3, SGCD, ZHX2, C11orf96, PDE4A, MOB3A, IRS2, ADAM12, RPL23AP21, GUCY1A1,
CFB, PCDHGA12, TGFB3, FGD1, TPT1P6, ZNF865, ACKR4, TPCN1, ZFHX3, SERTAD2, ARHGEF6, AC016691.2, TRIT1, COL3A1, ABR, PMP22, CTDNEP1, ZFP36L2, SREBF1, MEF2A, GS1-115G20.2, LOXL1, AC234582.1, GSK3B, ZNF217
